Organism: Homo sapiens
Source: Enrichr library Rummagene signatures
Set type: gene sets mined from supplementary tables of open-access papers
Resource: https://rummagene.com/

Labelled up (54):
- PIK3R1 (phosphoinositide-3-kinase regulatory subunit 1)
- GDAP1 (ganglioside induced differentiation associated protein 1)
- NMI (N-myc and STAT interactor)
- RHOV (ras homolog family member V)
- NR6A1 (nuclear receptor subfamily 6 group A member 1)
- SPRY4 (sprouty RTK signaling antagonist 4)
- PPP2R5C (protein phosphatase 2 regulatory subunit B'gamma)
- PACSIN2 (protein kinase C and casein kinase substrate in neurons 2)
- CDK9 (cyclin dependent kinase 9)
- PIK3CD (phosphatidylinositol-4,5-bisphosphate 3-kinase catalytic subunit delta)
- SNX13 (sorting nexin 13)
- ZFP36L2 (ZFP36 like 2 zinc finger CCCH-type)
- TOB2 (transducer of ERBB2, 2)
- IL7 (interleukin 7)
- CALM3 (calmodulin 3)
- RAB27A (RAB27A, member RAS oncogene family)
- PPP3CB (protein phosphatase 3 catalytic subunit beta)
- ETV1 (ETS variant transcription factor 1)
- HM13 (histocompatibility minor 13)
- RASGEF1B (RasGEF domain family member 1B)
- CAPN7 (calpain 7)
- JAK2 (Janus kinase 2)
- FGF1 (fibroblast growth factor 1)
- RNF19A (ring finger protein 19A, RBR E3 ubiquitin protein ligase)
- RAF1 (Raf-1 proto-oncogene, serine/threonine kinase)
- RASL11B (RAS like family 11 member B)
- GADD45A (growth arrest and DNA damage inducible alpha)
- CALM1 (calmodulin 1)
- EPHB3 (EPH receptor B3)
- MYCN (MYCN proto-oncogene, bHLH transcription factor)
- PLEKHG1 (pleckstrin homology and RhoGEF domain containing G1)
- TESK2 (testis associated actin remodelling kinase 2)
- RHOBTB2 (Rho related BTB domain containing 2)
- PRKACA (protein kinase cAMP-activated catalytic subunit alpha)
- RAB19 (RAB19, member RAS oncogene family)
- RYK (receptor like tyrosine kinase)
- MYH9 (myosin heavy chain 9)
- FGF4 (fibroblast growth factor 4)
- ABL2 (ABL proto-oncogene 2, non-receptor tyrosine kinase)
- MYO10 (myosin X)
- PRKN (parkin RBR E3 ubiquitin protein ligase)
- DST (dystonin)
- DUSP7 (dual specificity phosphatase 7)
- LRRC2 (leucine rich repeat containing 2)
- FBXO36 (F-box protein 36)
- GADD45B (growth arrest and DNA damage inducible beta)
- STMN1 (stathmin 1)
- RAB4A (RAB4A, member RAS oncogene family)
- ZFP36L1 (ZFP36 like 1 zinc finger CCCH-type)
- PIK3R3 (phosphoinositide-3-kinase regulatory subunit 3)
- GADD45G (growth arrest and DNA damage inducible gamma)
- CDKL4 (cyclin dependent kinase like 4)
- ARHGDIA (Rho GDP dissociation inhibitor alpha)
- RAPGEF5 (Rap guanine nucleotide exchange factor 5)

Gene set: PMC3564263-msb201265-s7.xls-Up-regulated genes-Intracellular Signaling Cascade
Study: PMC3564263
